# nucleosome binding

Organism: Caenorhabditis elegans
Source: Gene Ontology annotations
Aspect: molecular function
Evidence codes: IBA biological aspect of ancestor; IEA electronic annotation

Binding to a nucleosome, a complex comprised of DNA wound around a multisubunit core and associated proteins, which forms the primary packing unit of DNA into higher order structures.

Genes annotated directly (1):
- isw-1 (Chromatin-remodeling complex ATPase chain isw-1): enables, IEA

Genes annotated directly: enables, IBA (7):
- hmg-3 (FACT complex subunit ssrp1-B)
- hmg-4 (FACT complex subunit SSRP1-A)
- zhit-1 (HIT-type domain-containing protein)
- arp-6 (Actin-like protein C08B11.6)
- emb-5 (Suppressor of Ty 6 homolog)
- spt-16 (FACT complex subunit spt-16)
- T02C1.2 (RING-type E3 ubiquitin transferase)

Genes annotated directly: contributes to, IBA (4):
hira-1 mes-6 let-526 picd-1

Further genes annotated to more specific terms (7):
hil-1, hil-5, hil-3, hil-4, his-24, hil-2, hil-6

Identifier: GO:0031491
Parent terms: is a chromatin binding; is a protein-containing complex binding
Child terms with annotated genes: nucleosomal DNA binding (7)
